Transcription factor: MYBL2 (MYB proto-oncogene like 2)
Species: Homo sapiens
Database: ChEA3 tissue library, lymphatic
Content: genes co-expressed with the factor in samples of this tissue

Co-expressed genes (300):
FAM81A, TIMELESS, RP11-1134I14.6, E2F1, CD79B, ZNF595, FADS3, ASH2LP1, DTX1, PRAMENP, SMIM14, MAJIN, SCAMP5, OR13A1, ALOX5, TRAF4, CDCA7L, IGHV4-34, DASS-397D15.4, HDAC1, LINC03043, SMC1B, IGLV3-19, FCRL3, PLEKHA2,
FCRL2, GM2A, AK4P3, LOC100421166, PHEX, SMARCB1, CH17-232I21.1, LRRIQ4, WARS1P1, CTD-2547E10.5, DHFR, ABCA6, CHI3L2, BTK, TAAR6, OR7E22P, FCRL4, RP11-421K23.1, CD79A, YBX2, RPL34P17, ADM2, PSD2, HLA-DRB9, RNGTT,
CHAF1A, RP11-368J21.4, RP11-379K17.5, RP11-119H12.4, PPP1R17, IGLVI-56, CLEC17A, ZNF804A, RP11-561C5.7, IGKV2OR2-2, RALGPS2, PARP1, IGKV2OR2-10, NSG1, CYB561A3, BCRP4, WNT3, DHTKD1, MSGN1, IGLV10-67, RP11-146E23.2, SYK, CENPH, TBC1D9, POTEM,
AC087350.1, LL0XNC01-240C2.1, IGLVVI-22-1, RP11-91K8.4, HNRNPD, SYCE2, TACC3, OSBPL11, ACADM, ZWINT, IKBKGP1, TLR10, MARCKSL1, CPXM1, SLC25A47P1, CLECL1, SUMO1P1, KBTBD6, MFHAS1, CYCSP10, RP11-78F17.3, MYO1E, RP11-1134I14.2, TCEA1, SEPTIN9,
EPHA10, NPBWR2, CXCR5, WDR64, RUBCNL, NASP, IGHVII-78-1, RPL39P36, SNRPCP3, RHOH, CD22, BNIP3P17, B3GAT1, HS2ST1, GALNT8, SALL4P6, OR1H1P, BTN1A1, SPIB, RP11-359P18.7, CCND1, IL12A, SLBP, ANP32A, TMSB15A,
RP11-517P14.7, MCM5, SMARCD1, NSD2, ELL3, SUMO2P19, SRSF9P1, VANGL2, RP11-793I11.1, GPHA2, MAGED4B, LIG1, CUX2P1, LYN, TCF3, BNIP3P41, SNX29P2, RCCD1, WDR76, SNN, IGKV2OR2-7, IGKV2OR2-7D, BRCA1, NCF1B, CTD-3093B17.2,
RP13-685P2.7, RP11-609L23.2, ST14, RP11-677M14.5, BEND4, EIF4A1P13, SCN2A, CRYM, CCDC42, KLHL14, RP11-34P13.16, DNAJC14, GLRA3, RP11-381E24.1, BNIP3P11, ANXA6, HNRNPM, CYFIP2, RBM17, CTD-2298J14.1, HNRNPA1, RP11-242D8.3, ZFYVE9P2, CENPVL3, HLA-DMB,
EPS15L1, CSK, RP11-22B23.2, ATP2A3, FCRLA, ATP6V1G1P2, RP11-640N20.1, DDX11, RP11-535M15.2, KCNK9, MS4A8, RP11-22B23.1, CARD11, RPS3AP4, APBB1IP, CARMIL2, CHEK1, RUFY1, BTNL2, CLLU1-AS1, CDV3, LMNB1, CTC-503J8.2, PPIAP22, UPF3AP2,
QRSL1, AC009963.5, ACTR2, CTD-2509G16.3, POU2F2, RP3-403A15.1, MRGPRX4, GDI2, CENPVL1, RP11-141O19.1, TUBB2B, RP4-613B23.5, CHTF18, MCM3, OR7E154P, GNAZ, TBC1D1, IGLV11-55, BNIP3P15, RPL14P1, GINS4, TONSL, WNT10A, IFT57, HNRNPDL,
FANCI, FBXO41, RP11-270C12.3, TTC24, AC092106.2, NUDT11, MEX3B, POM121L1P, RP11-570P14.1, NMS, RPL7P23, DKKL1, IPO7P2, RP11-345J4.6, KCNG2, SYCP2L, RP11-330H6.5, NUP210, NCF1C, SP140, PLEKHG1, TCL1A, TOPBP1, KHDRBS1, PACC1,
PLK4, HNRNPA1P16, OR52N3P, LINC03040, EIF4BP4, RBM38, ZNF101, FFAR1, CBX3, RP11-134F2.7, AATF, RBM8B, NCF1, PTPRJ, RP11-1252D15.1, ARHGAP24, PARP3, ZNF367, ATG4C, HIVEP3, POLR2D, SEMA7A, ZGRF1, AC016629.7, CHL1,
RPS10-NUDT3, ZNF827, AC026954.6, RP11-403P14.1, SET, C22orf46P, MCM8, RP11-281P11.1, HOMER2P1, AC114776.1, UBE2O, BANK1, EIF1P3, NPM1P27, RP11-15H7.2, MCM2, STRBP, ZSCAN29, RGS12, SEL1L3, HNRNPA1P28, LL22NC03-23C6.12, U2AF2, RUFY3, RP11-271K11.1
